# Karshi virus (Royal Farm virus) full_polyprotein 1..3416

Organism: Homo sapiens
Source: Enrichr library Virus-Host PPI P-HIPSTer 2020
Set type: human proteins that interact, or are predicted to interact, with a virus or viral protein
Resource: http://phipster.org/

Genes (85):
- AMBP (alpha-1-microglobulin/bikunin precursor)
- ANXA11 (annexin A11)
- APLP2 (amyloid beta precursor like protein 2)
- APP (amyloid beta precursor protein)
- ARF6 (ARF GTPase 6)
- B2M (beta-2-microglobulin)
- BIRC2 (baculoviral IAP repeat containing 2)
- BIRC3 (baculoviral IAP repeat containing 3)
- BRCA1 (BRCA1 DNA repair associated)
- CD8A (CD8 subunit alpha)
- CDK2 (cyclin dependent kinase 2)
- COL28A1 (collagen type XXVIII alpha 1 chain)
- COL6A3 (collagen type VI alpha 3 chain)
- COL7A1 (collagen type VII alpha 1 chain)
- COQ7 (coenzyme Q7, hydroxylase)
- CSNK2A1 (casein kinase 2 alpha 1)
- CTNNB1 (catenin beta 1)
- CUL1 (cullin 1)
- DDX3X (DEAD-box helicase 3 X-linked)
- EGFR (epidermal growth factor receptor)
- ELAVL1 (ELAV like RNA binding protein 1)
- EP300 (EP300 lysine acetyltransferase)
- EPPIN (epididymal peptidase inhibitor)
- ESR1 (estrogen receptor 1)
- EZR (ezrin)
- FN1 (fibronectin 1)
- GRB2 (growth factor receptor bound protein 2)
- GRK2 (G protein-coupled receptor kinase 2)
- H3-3A (H3.3 histone A)
- HSP90AA1 (heat shock protein 90 alpha family class A member 1)
- HSP90AB1 (heat shock protein 90 alpha family class B member 1)
- HSPA4 (heat shock protein family A (Hsp70) member 4)
- HSPA5 (heat shock protein family A (Hsp70) member 5)
- HSPA8 (heat shock protein family A (Hsp70) member 8)
- ITGA4 (integrin subunit alpha 4)
- LARS1 (leucyl-tRNA synthetase 1)
- LILRB1 (leukocyte immunoglobulin like receptor B1)
- MAGOH (mago homolog, exon junction complex subunit)
- MSN (moesin)
- NDUFA9 (NADH:ubiquinone oxidoreductase subunit A9)
- NPM1 (nucleophosmin 1)
- PAICS (phosphoribosylaminoimidazole carboxylase and phosphoribosylaminoimidazolesuccinocarboxamide synthase)
- PAPLN (papilin, proteoglycan like sulfated glycoprotein)
- PLEC (plectin)
- PSME2 (proteasome activator subunit 2)
- PSME3 (proteasome activator subunit 3)
- RAD23B (RAD23 nucleotide excision repair protein B)
- RPL13 (ribosomal protein L13)
- SFN (stratifin)
- SIRT1 (sirtuin 1)
- SMARCA5 (SNF2 related chromatin remodeling ATPase 5)
- SPINT1 (serine peptidase inhibitor, Kunitz type 1)
- SPINT2 (serine peptidase inhibitor, Kunitz type 2)
- SPINT3 (serine peptidase inhibitor, Kunitz type 3)
- SPTAN1 (spectrin alpha, non-erythrocytic 1)
- SQSTM1 (sequestosome 1)
- SRC (SRC proto-oncogene, non-receptor tyrosine kinase)
- SRPK2 (SRSF protein kinase 2)
- STAT1 (signal transducer and activator of transcription 1)
- STAT3 (signal transducer and activator of transcription 3)
- SUMO1 (small ubiquitin like modifier 1)
- SUMO2 (small ubiquitin like modifier 2)
- TAP2 (transporter 2, ATP binding cassette subfamily B member)
- TERF2 (telomeric repeat binding factor 2)
- TFPI (tissue factor pathway inhibitor)
- TFPI2 (tissue factor pathway inhibitor 2)
- TP53 (tumor protein p53)
- TRIB3 (tribbles pseudokinase 3)
- TRIM28 (tripartite motif containing 28)
- UBC (ubiquitin C)
- UBD (ubiquitin like modifier D)
- VARS1 (valyl-tRNA synthetase 1)
- VCAM1 (vascular cell adhesion molecule 1)
- VCP (valosin containing protein)
- VHL (von Hippel-Lindau tumor suppressor)
- WFDC8 (WAP four-disulfide core domain 8)
- WFIKKN1 (WAP, follistatin/kazal, immunoglobulin, kunitz and netrin domain containing 1)
- WFIKKN2 (WAP, follistatin/kazal, immunoglobulin, kunitz and netrin domain containing 2)
- XIAP (X-linked inhibitor of apoptosis)
- YWHAB (tyrosine 3-monooxygenase/tryptophan 5-monooxygenase activation protein beta)
- YWHAE (tyrosine 3-monooxygenase/tryptophan 5-monooxygenase activation protein epsilon)
- YWHAG (tyrosine 3-monooxygenase/tryptophan 5-monooxygenase activation protein gamma)
- YWHAH (tyrosine 3-monooxygenase/tryptophan 5-monooxygenase activation protein eta)
- YWHAQ (tyrosine 3-monooxygenase/tryptophan 5-monooxygenase activation protein theta)
- YWHAZ (tyrosine 3-monooxygenase/tryptophan 5-monooxygenase activation protein zeta)
